Organism: Rattus norvegicus
Source: PathWhiz, Enrichment Map gene sets
Note: members projected from human orthologs

Genes (19):
- Rars2 (arginyl-tRNA synthetase 2, mitochondrial)
- Otc (ornithine transcarbamylase)
- Ckb (creatine kinase B)
- Slc25a15 (solute carrier family 25 member 15)
- Oat (ornithine aminotransferase)
- Ass1 (argininosuccinate synthase 1)
- Eprs1 (glutamyl-prolyl-tRNA synthetase 1)
- Pycr2 (pyrroline-5-carboxylate reductase 2)
- Cps1 (carbamoyl-phosphate synthase 1)
- Prodh1 (proline dehydrogenase 1)
- Nos1 (nitric oxide synthase 1)
- Arg1 (arginase 1)
- P4ha3 (prolyl 4-hydroxylase subunit alpha 3)
- Got1 (glutamic-oxaloacetic transaminase 1)
- Glud1 (glutamate dehydrogenase 1)
- Asl (argininosuccinate lyase)
- Gatm (glycine amidinotransferase)
- Dao (D-amino-acid oxidase)
- Gamt (guanidinoacetate N-methyltransferase)

Pathway: Prolidase Deficiency (PD)
Identifier: PW000083
